Transcription factor: TFE3 (transcription factor binding to IGHM enhancer 3)
Species: Homo sapiens
Database: ChEA3 tissue library, lymphatic
Content: genes co-expressed with the factor in samples of this tissue

Co-expressed genes (300):
CDC37, RBCK1, ELK1, SLC39A13, TMEM214, PIP5K1C, ARHGDIA, GDI1, SLC3A2, EFHD2, RELA, AP2A1, WIZ, NLGN2, TNFRSF1A, CSNK1D, PTBP1, SLC1A5, MED15, UPP1, SNPH, PLD3, ZYX, FLOT1, PYGO2,
PHETA1, NCLN, BMP1, EIF5A, TCN2, NCDN, NCKIPSD, BIN1, EVA1B, PI4K2A, POFUT2, PRAF2, LTBP3, DOHH, HSF1, GPC1, CLEC11A, PRELID1, TMEM115, FZD2, KCTD2, ARF1, MT2A, SDF4, AGPAT1,
DVL3, MYPOP, ATP6AP1, SMIM3, PHC2, MAP3K6, HECTD3, ECM1, SLC25A28, BCKDK, TNIP1, TUBG2, SIGMAR1, RABGGTA, MT-CO1, FIBCD1, FHIP1B, DNAJC11, TAP2, RAB11B, GPBAR1, IRAK1, PNMA1, SLC38A10, ARSI,
SHC1, ARF4, EMD, CCDC85B, PRSS36, ARFGAP1, SUPT5H, TUBB4B, KCND1, BSG, MTND6P3, MINK1, DAP, GTPBP2, PHLDA2, PARP10, TIMP1, RTL8C, ABHD16B, TOLLIP, EMILIN1, ELOVL3, UBE2G2, RP4-669L17.8, RCN3,
PI4KB, PLPPR2, TNIP2, SRPRA, ZNF668, CHPF, TAF7L, PNPLA2, PREB, GBA1, RTN4, NUDC, SLC20A1, STRN4, NEFH, CTU2, SLC19A1, ALDOA, OASL, TMEM259, RNF10, PCYT1A, PRKCSH, ZNF560, SLC16A3,
LY6E, RIC8A, LASP1, GCK, SCAF1, PCED1A, GAREM2, SRPX2, LMF2, LOXL2, PRR14, NR1H2, POPDC3, SZRD1, MLF2, ALX1, SPRY4, BATF3, CTSA, FOXL1, IGFBP4, SHFL, CHTF8, NRSN2, RP11-566K11.2,
EHD1, ST3GAL3, TRNP1, RAB5C, SYDE1, DHX16, MARVELD1, A3GALT2, RNH1, MT-CYB, GSS, CST3, TELO2, LGALS3BP, TMED9, MRPL12, TAF6, NFE2L1, PML, COLGALT1, CTD-3162L10.5, ITGA5, ANO7L1, ASCC2, B3GAT3,
RFNG, SMG5, RBM42, SQSTM1, AOX1, RIPK1, PPIF, GPAA1, ZNF598, AC234582.2, ZNF541, FNDC10, SERPINB6, UCN2, ZFYVE19, RAB13, ATP1B3, CDC42EP1, GSK3A, VGF, MOGS, AC009133.22, WNT5B, SLC52A2, POLR2E,
XKR8, IL36R, ERF, SLC2A4RG, GFPT2, MED29, SERPINE1, TMEM59L, ERCC3, RIN1, RRAS, CDKN2A, RXRB, UBAC1, PPP1R11, CTSD, QSOX1, TBX2, RRAGA, EIF3C, SLC25A22, TRPC4AP, C14orf39, GLIS1, SF3B4,
NIBAN2, TWIST1, SPATA2, CCN2, ARSA, RNPS1, IRX5, LDHA, CD63, DLST, HAUS7, PKD1, KHSRP, TMEM179, ZNF768, GARS1, BAG6, ADRM1, GRN, APEX2, CPTP, LYPLA2, RER1, PDLIM7, CIAO1,
ATF4, PPDPF, VKORC1, MTCH1, HOXC8, STRAP, BTBD2, UBQLN4, HPCAL1, NISCH, KLF14, NOP2, SLC10A4, SSBP4, IGFN1, TRIM14, PCDHGA12, RTEL1, MT-CO2, STX1A, NRDC, FAM89B, TPRA1, CBARP, SUPT6H,
EGLN2, CDK11B, RPS6KA4, ITGB5, AC093838.4, GPR137, EEFSEC, THY1, ZDHHC8, GGT7, MED25, YAP1P1, SEC24C, MRFAP1, RP11-989E6.13, S100A3, DUSP7, SLC9A1, TSC22D4, USP21, TAGLN2, TRIM3, ZC3H3, CTSB, TLNRD1
